Organism: Caenorhabditis elegans
Source: WormBase anatomy annotations

Genes expressed here (5):
- fkh-2 (Forkhead box protein fkh-2): WBPaper00004461
- hlh-1 (Myoblast determination protein 1 homolog): WBPaper00002044
- pes-1 (Forkhead box protein pes-1): WBPaper00001926
- pha-1 (F-box domain-containing protein;FTH domain-containing protein): WBPaper00002047
- unc-130 (Forkhead box protein unc-130): WBPaper00040986

Structure: Dpapa
Embryonic cell of pedigree Dpapa.
Identifier: WBbt:0006128
Parent terms: is a body wall muscle cell from D lineage; is a embryonic cell; is a VMR
